TG(22:0/22:2(13Z,16Z)/20:2n6)
Homo sapiens, Harmonizome dataset HMDB Metabolites of Enzymes

Link: http://www.hmdb.ca/metabolites/HMDB46768
Set type: metabolite
Association: protein-metabolite associations by manual literature curation
Measurement: association by literature curation

Genes (34):
- MOGAT2 (monoacylglycerol O-acyltransferase 2)
- APOB (apolipoprotein B)
- DGAT1 (diacylglycerol O-acyltransferase 1)
- LIPA (lipase A, lysosomal acid type)
- DGAT2 (diacylglycerol O-acyltransferase 2)
- LIPE (lipase E, hormone sensitive type)
- PLB1 (phospholipase B1)
- PNLIP (pancreatic lipase)
- APOE (apolipoprotein E)
- LIPF (lipase F, gastric type)
- CES1 (carboxylesterase 1)
- LPL (lipoprotein lipase)
- PNLIPRP2 (pancreatic lipase related protein 2 (gene/pseudogene))
- APOA1 (apolipoprotein A1)
- CEL (carboxyl ester lipase)
- CPT1B (carnitine palmitoyltransferase 1B)
- CETP (cholesteryl ester transfer protein)
- MGLL (monoglyceride lipase)
- SLC27A1 (solute carrier family 27 member 1)
- APOC3 (apolipoprotein C3)
- CD36 (CD36 molecule (CD36 blood group))
- CPT1A (carnitine palmitoyltransferase 1A)
- P4HB (prolyl 4-hydroxylase subunit beta)
- APOA4 (apolipoprotein A4)
- LIPC (lipase C, hepatic type)
- MOGAT3 (monoacylglycerol O-acyltransferase 3)
- PNPLA3 (patatin like domain 3, 1-acylglycerol-3-phosphate O-acyltransferase)
- MOGAT1 (monoacylglycerol O-acyltransferase 1)
- MTTP (microsomal triglyceride transfer protein)
- PNLIPRP1 (pancreatic lipase related protein 1)
- CPT2 (carnitine palmitoyltransferase 2)
- APOA5 (apolipoprotein A5)
- PNPLA4 (patatin like domain 4, phospholipase and triacylglycerol lipase)
- LIPG (lipase G, endothelial type)
